# negative regulation of nuclear-transcribed mRNA poly(A) tail shortening

Organism: Rattus norvegicus
Source: Gene Ontology annotations
Aspect: biological process
Evidence codes: IEA electronic annotation; ISO sequence orthology; ISS sequence or structural similarity

Any process that decreases the frequency, rate or extent of poly(A) tail shortening of a nuclear-transcribed mRNA. Poly(A) tail shortening is the decrease in length of the poly(A) tail of an mRNA from full length to an oligo(A) length.

Genes annotated directly (3):
- Tent4a (terminal nucleotidyltransferase 4A): involved in, IEA; ISO
- Tent4b (terminal nucleotidyltransferase 4B): involved in, ISO
- Tob1 (transducer of ErbB-2.1): involved in, ISS; ISO

Identifier: GO:0060212
Parent terms: is a regulation of nuclear-transcribed mRNA poly(A) tail shortening; is a negative regulation of nuclear-transcribed mRNA catabolic process, deadenylation-dependent decay
Regulates: negatively regulates nuclear-transcribed mRNA poly(A) tail shortening
